Disease: combined oxidative phosphorylation deficiency 3
Species: Drosophila melanogaster
Database: Alliance of Genome Resources disease annotations
Description: A combined oxidative phosphorylation deficiency that has material basis in homozygous or compound heterozygous mutation in the TSFM gene on chromosome 12q14.1.
Identifier: DOID:0111486
Synonyms: concentric cardiomyopathy, hypotonia, and lactic acidosis; COXPD3; encephalomyopathy, respiratory failure, and lactic acidosis; fatal mitochondrial disease due to combined oxidative phosphorylation defect type 3; fatal mitochondrial disease due to COXPD3; TSFM-related condition
Parent terms: is a autosomal recessive disease; is a combined oxidative phosphorylation deficiency; is a lactic acidosis; is a mitochondrial myopathy; is a Muscle Hypotonia
Evidence codes: IEA electronic annotation

Associated genes (1):
- mEFTs (mitochondrial translation elongation factor Ts): implicated via orthology, IEA based on TSFM (Hsa)
